# synovium

Organism: Homo sapiens
Source: Harmonizome dataset TISSUES Text-mining Tissue Protein Expression Evidence Scores
Set type: tissue
Association: protein-tissue associations from automated text-mining of biomedical literature
Measurement: association by text-mining

The dense connective-tissue membrane that secretes synovial fluid and that lines the ligamentous surfaces of articular capsules, tendon sheaths where free movement is necessary, and bursae. (BRENDA Tissue and Enzyme Source Ontology, BTO_0001823)

Genes (827):
IL1B, MMP3, TNF, MMP1, MMP13, CD68, IL6, IL1A, ACAN, IL17A, TIMP1, IL1RN, TNFRSF11B, CD4, PADI4, VCAM1, PTGS2, TGFB1, ICAM1, COMP, CCL2, PHB2, MMP9, CHI3L1, MMP2,
TNFRSF1B, ADAMTS5, CRP, BCKDHA, CD44, PRG4, ADAMTS4, TNFSF11, FN1, ACP3, CDH11, CXCL8, ADAMTS3, UGDH, JUN, TAC1, FGF2, CTSK, CD163, CSF2, HAS2, MMP14, CHI3L2, HAS3, CXCL12,
SELE, SOX9, IL10, IL4, ACP1, HAS1, NFKBIA, PLG, B2M, CASP3, TIMP2, TLR2, TLR4, CCL3, IGHV4-39, TP53, CD55, CALCA, TNFRSF1A, BSG, PADI2, IL17RC, ALB, VEGFA, NPS,
IL32, AKT1, BMP2, STAT3, CCL20, TGM4, THY1, MMP19, CXCL10, ITGA4, IL2, CCL5, S100A9, MAPK8, IL15, CD40, SEBOX, PRTN3, CTSB, MIF, CCR6, CILP, FASLG, ADAMTS7, COL2A1,
IL18, ITGAM, CASP8, TNFRSF12A, CD34, CD58, NR4A2, CCR5, CXCL13, C6orf47, CD79A, KNG1, CD40LG, S100A8, TNFSF10, TLR3, CTSD, PLA2G1B, ANXA5, ZNF658B, ZNF658, PLA2G4A, OSM, ADAMTS12, FOS,
HBA2, HBA1, FPR2, PTGS1, IGLV7-43, BCAN, CD38, LTA, PDCD5, GUSB, TGFB3, TNC, C1QC, GPR22, IGHV3-9, ITGAL, HSPD1, CTSS, JAK2, ADGRE5, F2RL1, ITGA5, IGF1, LAMP3, KAT5,
CXCR3, STAT1, PLAU, MEFV, IKBKE, TNFRSF6B, CD69, BAX, SAA1, TRAF6, IL33, SAAL1, ALPG, ALPL, NOTCH1, ALPP, KANK4, CXCL1, NOS2, SUMO1, MMP8, STEAP4, CD19, PTGER4, DDR2,
IL23A, COG5, FSTL1, CXCR6, MIR346, PCNA, CXCL5, ICAM2, FGF1, CCL21, TNFSF13B, SPP1, PRELP, TYMP, HYAL2, ASIC3, TIMP3, LY6G5C, CSF1R, MAP2K7, TNFRSF14, C5AR1, DUS4L, C1R, IL2RA,
IL6R, LYZ, PLA2G2A, HHAT, SOCS3, ADAMTS16, IL17RA, PTGES, ENPP2, ANGPT1, PLA2G10, OLAH, IL22, PPBP, IL17RB, RUNX2, MAPK14, FADD, GNG8, COL1A1, PLOD2, CTSL, GDF5, VIP, HYAL1,
LPAR1, TRPV1, CD86, CCL19, MIR146A, SYVN1, ANXA1, LILRA2, CCR2, UNC93A, EDA, FTL, NAMPT, MMP10, PTPN22, C1QA, VIL1, DYNLRB1, CHUK, AOC3, MMP17, PRKN, NELFCD, CMA1, BGLAP,
CCL13, HSH2D, SAA4, VWF, FLT1, SAA2, HMGB1, PPARG, SPAM1, FTH1, PLA2G2F, GLB1, MAP2K3, PLPP4, IRAK1, BMP7, CASP9, C1S, IKBKB, CD80, HIF1A, MATN1, IL18BP, MMP15, FCGR1A,
DNTT, PTHLH, MMP7, RELA, S100A12, MCAM, F8, CXCR5, MKI67, CXCL9, CCR1, TP53AIP1, SELL, PARP1, IFNG, ERV3-1, DCN, LOX, AP3D1, CARD17P, CXCR4, MMP28, NGF, TSPO, ANPEP,
CTLA4, CR1, CCL18, IL11, NFATC1, PTPRC, SEMA3C, BGN, TGFB2, SELP, CCL4, CISH, MMP25, TPSD1, SOD2, PTH, SOCS1, E2F2, FOXP3, CX3CR1, BCL2L1, HCST, TNIP1, ANGPTL4, DEFB103B,
TFRC, CCN2, RPS19, CALCR, ADAM15, ADAM8, CXCL16, PDPN, HSPA4, CTSG, AREG, THBS1, GZMB, CCR4, CD83, COL18A1, FLG, CX3CL1, CFP, CREB1, CCL7, HRH4, MYD88, RPL18, PRRC2A,
MASP1, VCAN, C3, CD27, BIRC5, SDC3, CCR7, BMP6, KLKB1, CSF1, MMP16, CLEC12A, HOXD9, ETS1, HLA-DRB1, GPC4, FUT4, TRAC, HP, PROK2, TACR1, ADAMTS17, ANGPTL2, AICDA, GLS,
UCMA, AVIL, HPR, LAX1, SNX9, TREM1, IRF1, S100A4, PHOSPHO2, COLEC11, CCL4L1, ELANE, MMP12, IL1R1, PLPP5, LGALS1, SFRP4, LGALS3, PYDC1, TRPV4, CD6, FRZB, EGR1, HECA, IFNB1,
TINAGL1, NR3C1, XIAP, CIP2A, CLEC10A, LAYN, WNT16, CXCR1, LTB, MATN3, JUND, IL21, P2RX4, PDGFB, TNFRSF13B, NLRP1, SLC19A1, MKKS, IL17B, SERPINE1, MMP20, CXCL11, PLAA, NCAM1, GPI,
IL18RAP, TNFRSF10B, CD276, ADM, GLS2, CFDP1, IGHV4-34, COL10A1, TADA1, TBX21, PDCD1LG2, MAPK9, CD5, IRF3, HAPLN1, MIR223, LAP3, AGER, WNT5A, CHAD, ADAM17, SPAG16, HLA-C, FPGS, DPP9,
NFKBIL1, TIE1, TNFAIP3, FBXO3, SDC4, BAIAP2L1, BIRC3, LGALS3BP, LTBR, TYROBP, RANGRF, IL16, SOD3, MADCAM1, CCN1, CHID1, ESR1, C1QB, MBTPS1, CCN6, ADAMDEC1, DEFB4A, MGARP, LAPTM5, DEFB103A,
TRIM2, NCR3, BCAP29, RAMP2, PGF, TH, HGD, PSG5, ANXA2, SFRP1, SRXN1, IGFBP5, FURIN, GJB6, PART1, XCR1, IDUA, IL34, NPY, COL5A1, DPP8, KDR, CXXC5, MYRF, IL22RA1,
LTF, BTK, TNFAIP6, CSN1S1, AHR, MYDGF, EZR, PSMB11, MTX3, SS18, SSC5D, SV2C, ADGRG2, SPG7, MAB21L2, SSX1, IRAK4, TRAF3IP2, RIGI, MAPT, MTX1, FZD10, IRAK3, LGALS8, SSX4B,
SSX4, SERPINA1, WNT1, BID, CCL8, SERPINA2, TLE1, MRAP, PLA2G2D, RNF2, GAB1, CCL22, CAPG, KDM2A, CD5L, CCL17, B3GAT1, MIA, UBE2I, GDF10, EARS2, SPRED1, DLL3, TPST1, IL7,
HOXD11, IL26, MPO, ATF2, AMBP, SENP1, MIRLET7E, RFC2, IRF7, CALCRL, TTK, MIR19A, RBPJ, ITIH4, POU3F3, RARRES2, MDM4, FAS, CNR2, CORO1A, RNF11, CABIN1, IGF1R, TXN, SMARCA5,
BBC3, EFNA3, CLU, SF3B3, MAGEA10, FLT3LG, ADGRE2, FZD5, MIR22, MAP3K5, NXT1, NSG2, FGL2, DVL3, HDAC7, CRK, CP, TLR7, TRBV5-4, BCL2A1, RETN, EIF2AK3, HDAC9, SMARCA2, LAIR1,
DAXX, HOXD13, HDAC1, CXCR2, TF, IGFBP3, RAB6B, CCND1, LAIR2, XRCC4, PLSCR2, LILRA5, VAMP3, STX3, LEP, MAGEC1, BPI, MAGEA4, GZMA, COL22A1, CNN1, MET, MXRA5, SUN3, KLK1,
KDM1A, CCL4L2, F12, CFI, KLRB1, TFE3, H3-7, H3-3A, H3-3B, PRF1, C4A, SERPINF2, MAGEA1, DVL1, SRSF2, CCRL2, FCGR2A, CD1C, PPIA, DEK, SLC25A29, TLR5, DBP, ILF2, VIPR1,
PCLAF, ANXA7, TNFRSF10A, VNN2, MIR17, GALNT15, LILRA1, ERCC6, ANKH, SRC, ADA, SPP2, CDA, AXIN2, PSMD3, LGSN, NRP1, IMPA1, RASGRF1, SNAP23, HOXD10, PID1, IL10RB, CLEC4C, MFAP5,
IFNA1, SFRP5, SERPINC1, IFNL1, CAT, IL27RA, IGFBP2, EGLN2, CDC25A, CXCL2, MNDA, IER2, VASN, TWIST1, TNFRSF10C, ATP1A1-AS1, ADIPOR1, ABCG2, HDAC3, ALOX5, IBSP, MAP4K3, IGF2, ANXA11, HSPA5,
KIR3DL2, VILL, HEXD, IL20RB, PI16, DNAJC6, AURKB, TREM2, TRAF2, RELB, TGS1, ZC3H12A, CITED2, TRPM8, SLC22A4, GDF15, PROM1, RGMB, SOX10, CRY2, NSF, TANK, OGA, WEE1, CRTAC1,
IFNGR2, KLRD1, AHSG, IL7R, MSH3, CLEC4E, LILRA3, BCL2, CMKLR1, POSTN, LCA10, HOXD12, RASSF1, CCL23, HSF1, AQP1, PARG, UNC5A, POT1, RIN2, PSTPIP1, CCR3, MAGEA3, EGLN3, CRYZ,
PIH2, RAC3, RTKN, KRT36, COPS5, HYAL4, NFKBIB, RAC1, NFKBIE, NDUFB8, UCN3, IL20RA, HTRA1, ADIPOR2, SERPINB1, STX2, TAGLN, SULT2A1, G0S2, GNPDA1, ALX4, DEFA6, PRAMEF20, PLAT, LPAR2,
OAT, SUMF2, ARRB1, GAPDH, TNFRSF18, ADAM22, G3BP1, CCL25, TMC6, PLEC, BMI1, IRAK2, RPS6KA5, NOTCH2NLA, GPD1L, NOTCH2, ART3, LHX2, ENO1, IL13, PIR, IDO1, GC, IL33R, PADI3,
MBOAT2, TLR9, TRPA1, AIF1, PTPN1, C5, FOXO1, DKK1, SIGIRR, C4BPA, UBC, CAST, CENPE, FGF8, ABCC1, TNFSF18, PIK3CA, ILF3, GPX5, FMOD, CST4, RPS27A, A2M, FCN1, FGF5,
GPX4, RASIP1
